Organism: Homo sapiens
Source: GenCC gene-disease validity submissions

Genes (1):
- SSBP1 (single stranded DNA binding protein 1): moderate (autosomal dominant, Ambry Genetics); strong (autosomal dominant, ClinGen) PMID:28638454 PMID:31298765; strong (autosomal dominant, PanelApp Australia) PMID:31298765 PMID:31479473; limited (autosomal recessive, PanelApp Australia) PMID:31298765 PMID:31479473

Disease: optic atrophy 13 with retinal and foveal abnormalities
Identifier: MONDO:0008135
